glycogen storage disease IXC
Caenorhabditis elegans, Alliance of Genome Resources disease annotations

A glycogen storage disease IX characterized by autosomal recessive inheritance of hepatomegaly, hypotonia, growth retardation, and liver dysfunction with onset in childhood and improvement of symptoms with age that has material basis in homozygous and compound heterozygous mutation in the PHKG2 gene on chromosome 16p11.

Identifier: DOID:0111043
Synonyms: glycogenosis type 9C; glycogenosis type IXc; glycogen storage disease type 9C; glycogen storage disease type IXc; GSD9C; GSD IXC
Parent terms: is a glycogen storage disease IX; is a autosomal recessive disease
Evidence codes: IEA electronic annotation

Associated genes (1):
- phkg-1 (Protein kinase domain-containing protein;phosphorylase kinase): implicated via orthology, IEA based on PHKG2 (Hsa)
